Gene list: PMC6500618 F7
Species: Homo sapiens
Database: Enrichr library PFOCR Pathways 2023
Study: PMC6500618
Set type: genes read from a pathway figure of a published paper
Resource: https://pfocr.wikipathways.org/

Genes (11):
- CASP3 (caspase 3)
- IL23A (interleukin 23 subunit alpha)
- JUN (Jun proto-oncogene, AP-1 transcription factor subunit)
- MAPK14 (mitogen-activated protein kinase 14)
- MCL1 (MCL1 apoptosis regulator, BCL2 family member)
- MMP1 (matrix metallopeptidase 1)
- MMP1A
- NOS3 (nitric oxide synthase 3)
- PIK3CG (phosphatidylinositol-4,5-bisphosphate 3-kinase catalytic subunit gamma)
- RELA (RELA proto-oncogene, NF-kB subunit)
- TNF (tumor necrosis factor)
